Organism: Homo sapiens
Source: Enrichr library Rare Diseases AutoRIF Gene Lists
Set type: genes associated with a disease
Resource: https://amp.pharm.mssm.edu/geneshot/

Genes (45):
- USH2A (usherin)
- MKS1 (MKS transition zone complex subunit 1)
- LCA5 (lebercilin LCA5)
- USH1C (USH1 protein network component harmonin)
- CEP290 (centrosomal protein 290)
- STS (steroid sulfatase)
- GLI3 (GLI family zinc finger 3)
- TFDP1 (transcription factor Dp-1)
- PTER (phosphotriesterase related)
- ZBTB18 (zinc finger and BTB domain containing 18)
- BBS10 (Bardet-Biedl syndrome 10)
- INS (insulin)
- DERA (deoxyribose-phosphate aldolase)
- PLLP (plasmolipin)
- MKKS (MKKS centrosomal shuttling protein)
- BBS1 (Bardet-Biedl syndrome 1)
- OFD1 (OFD1 centriole and centriolar satellite protein)
- TMEM67 (transmembrane protein 67)
- PCDH15 (protocadherin related 15)
- TRIO (trio Rho guanine nucleotide exchange factor)
- CHAT (choline O-acetyltransferase)
- BBS9 (Bardet-Biedl syndrome 9)
- MYO7A (myosin VIIA)
- RASA3 (RAS p21 protein activator 3)
- IFT140 (intraflagellar transport 140)
- CEP19 (centrosomal protein 19)
- GRK1 (G protein-coupled receptor kinase 1)
- BBS7 (Bardet-Biedl syndrome 7)
- GLI2 (GLI family zinc finger 2)
- PKHD1 (PKHD1 ciliary IPT domain containing fibrocystin/polyductin)
- CDH23 (cadherin related 23)
- AKT3 (AKT serine/threonine kinase 3)
- CFAP418 (cilia and flagella associated protein 418)
- BBS2 (Bardet-Biedl syndrome 2)
- KIF7 (kinesin family member 7)
- GAS6 (growth arrest specific 6)
- GPC3 (glypican 3)
- BBS12 (Bardet-Biedl syndrome 12)
- CREBBP (CREB binding lysine acetyltransferase)
- TRPS1 (transcriptional repressor GATA binding 1)
- GPC4 (glypican 4)
- HNRNPU (heterogeneous nuclear ribonucleoprotein U)
- GLI1 (GLI family zinc finger 1)
- CCDC28B (coiled-coil domain containing 28B)
- DHCR7 (7-dehydrocholesterol reductase)

Gene list: Postaxial polydactyly mental retardation
